Bipolaris maydis: curated Gene Ontology annotations
Source: UniProt-GOA
Evidence codes: ISS sequence or structural similarity

lipid droplet (cellular component, GO:0005811)
- FAT1 (Very long-chain fatty acid transport protein): located in, ISS

peroxisomal membrane (cellular component, GO:0005778)
- FAT1: located in, ISS

peroxisome (cellular component, GO:0005777)
- FAT1: located in, ISS

plasma membrane (cellular component, GO:0005886)
- FAT1: located in, ISS

protein serine kinase activity (molecular function, GO:0106310)
- HOG1 (Mitogen-activated protein kinase HOG1): enables, ISS

very long-chain fatty acid-CoA ligase activity (molecular function, GO:0031957)
- FAT1: enables, ISS
